Organism: Homo sapiens
Source: Enrichr library PFOCR Pathways 2023
Set type: genes read from a pathway figure of a published paper
Resource: https://pfocr.wikipathways.org/

Genes (17):
- GRB2 (growth factor receptor bound protein 2)
- FLNA (filamin A)
- FAS (Fas cell surface death receptor)
- ECSIT (ECSIT signaling integrator)
- GCK (glucokinase)
- MAX (MYC associated transcriptional regulator X)
- BDNF (brain derived neurotrophic factor)
- CD14 (CD14 molecule)
- MPI (mannose phosphate isomerase)
- NFIB (nuclear factor I B)
- TAB2 (TGF-beta activated kinase 1 (MAP3K7) binding protein 2)
- SRF (serum response factor)
- ATF2 (activating transcription factor 2)
- TNF (tumor necrosis factor)
- EGF (epidermal growth factor)
- DAXX (death domain associated protein)
- NLK (nemo like kinase)

Gene set: PMC3598852 F5
Study: PMC3598852
